Maml3
Mus musculus, miEAA, miRTarBase mature

microRNAs (7):
mmu-miR-466c-3p mmu-miR-466b-3p mmu-miR-3095-5p mmu-miR-208a-5p mmu-miR-323-3p mmu-miR-466p-3p mmu-miR-34b-5p
